Cell type: Proximal tubule cells
Species: Mus musculus
Database: PanglaoDB
Organ: Kidney
Germ layer: Mesoderm

Canonical markers (80):
Eci3 Gng13 Kap Pdzk1 Lrp2 Sod3 Asl Cacng5 Slc6a19 Khk Rbp4 Slc23a3 Fut9 Slc17a1 Slc22a7 Alpl Slc22a12 Slc17a3 Slc22a6 Slc34a1 Dpp4 Hnf4a G6pc1 Tgfbi Slc6a20b
Slc22a1 Serpinf2 Ghr Nme4 Osgin1 Tff3 Slc5a2 Apoe Napsa Pck1 Slc7a13 Slc5a1 Ak4 Miox Tmem106a Slc4a4 Folr1 Gc Slc9a8 Nox4 Slc22a13 Slc13a1 Hgd Gstz1 Glyat
Slco1a6 Slc36a2 Cldn2 Upb1 Cyp2e1 Fbp1 Ttc36 Slc22a8 Hsd11b1 Haao Scin Gsta2 Slc5a12 Cryl1 Slc5a8 Abcc2 Fah Ppic Agxt2 Sord Slc6a18 Ass1 Slc13a3 Aqp1 Slc16a9
Aoah Slc22a19 Gcdh Enpep Keg1

Other markers (2):
Pkhd1, Slc47a1
